Class III malocclusion
Homo sapiens, DisGeNET, all sources

UMLS: C0399526
Class: Congenital Abnormality

Score 0.1 to 0.3 (147):
FGFR1, MYH3, MYH8, NSD1, ADAMTSL1, AGA, ACAN, APC, ATRX, CA2, CAV1, RUNX2, CDH11, CHRNE, ERCC8, CLCN4, CLIC2, DNMT3A, DOCK3, ERCC6, EZH2, FBN1, GPC4, FGFR2, FOXG1,
FLII, FMR1, FOS, GALNS, GFPT1, GJA1, GPC3, GLB1, GNAS, GRIA3, HNF4A, HNRNPK, IDUA, INSR, KCNH1, KIF11, LAMB2, LRP4, LRP5, SMAD4, MAN2B1, MYH7, NFIX, TONSL, NHS,
OCRL, OPHN1, PAX3, PDE4D, PMM2, PPARG, PRKAR1A, PTCH1, PTEN, PTPN11, PYCR1, RAF1, RPL10, RPS6KA3, SFRP4, SLC6A8, SMS, TAFAZZIN, HNF1B, TGFB1, TNNI2, TTN, UBE3A, PCGF2, RNF113A,
AIMP2, KDM5C, COLQ, CUL4B, TNFSF11, PTCH2, AP1S2, CACNA1G, HERC2, HERC1, AIP, AP4M1, NRXN1, RECQL4, PIGL, PTDSS1, CUL7, RUSC2, PQBP1, APC2, SLC9A6, DEAF1, AGPAT2, STAG2, RAI1,
TXNL4A, KPTN, IL1RAPL1, IQSEC2, POGZ, KDM6B, POC1A, CNTNAP2, BSCL2, PGAP2, SETD2, ANKRD11, SLC25A24, SOST, TPRKB, TBC1D7, SUFU, SOX18, ADAMTSL4, MAGEL2, P4HTM, DYM, RNF125, PHIP, MSTO1,
ATAD3A, PIGV, IARS2, ANKH, SELENON, STEEP1, UPF3B, GNPTAB, EHMT1, GPR101, ANTXR1, PIGO, PIGY, HS6ST2, GORAB, PGAP3, TWIST2, FLCN, PIGW, CAVIN1, SH3PXD2B, SLC6A17

Score below 0.1, mostly text-mined (34):
- MYO1H (myosin IH)
- EPB41 (erythrocyte membrane protein band 4.1)
- GHR (growth hormone receptor)
- IGF1 (insulin like growth factor 1)
- SNAI1 (snail family transcriptional repressor 1)
- SNX3 (sorting nexin 3)
- ACTB (actin beta)
- CAD (carbamoyl-phosphate synthetase 2, aspartate transcarbamylase, and dihydroorotase)
- CALM1 (calmodulin 1)
- CALM2 (calmodulin 2)
- CALM3 (calmodulin 3)
- KRIT1 (KRIT1 ankyrin repeat containing)
- COL2A1 (collagen type II alpha 1 chain)
- DUSP6 (dual specificity phosphatase 6)
- FGF12 (fibroblast growth factor 12)
- GUSB (glucuronidase beta)
- IHH (Indian hedgehog signaling molecule)
- MATN1 (matrilin 1)
- PTHLH (parathyroid hormone like hormone)
- TGM2 (transglutaminase 2)
- VEGFA (vascular endothelial growth factor A)
- FGF23 (fibroblast growth factor 23)
- PHOX2B (paired like homeobox 2B)
- ADAMTS1 (ADAM metallopeptidase with thrombospondin type 1 motif 1)
- ADGRL3 (adhesion G protein-coupled receptor L3)
- FGF20 (fibroblast growth factor 20)
- ARHGAP21 (Rho GTPase activating protein 21)
- CAMKMT (calmodulin-lysine N-methyltransferase)
- POLDIP3 (DNA polymerase delta interacting protein 3)
- UBASH3B (ubiquitin associated and SH3 domain containing B)
- BEST3 (bestrophin 3)
- BPIFA4P (BPI fold containing family A member 4, pseudogene)
- NBPF9 (NBPF member 9)
- NBPF8 (NBPF member 8)
